CREB3L2 (cAMP responsive element binding protein 3 like 2)
Homo sapiens, ChEA3, ARCHS4 co-expression library

Content: the 300 genes whose expression follows the factor's most closely across public RNA-seq samples

Co-expressed genes (300):
RRBP1, TRAM2, HDLBP, FNDC3B, LAMC1, LMAN1, LAMB1, AFF1, SEC61A1, FN1, SH3PXD2A, NID1, SURF4, TPM4, TGOLN2, CHPF2, P4HB, GANAB, CKAP4, TMEM214, TIMP2, ARCN1, FBN1, CALU, FKBP10,
TEAD1, EVC, SEC24D, MYH9, AFF4, CRIM1, PALM2AKAP2, LOXL2, SND1, ABL1, COL5A1, SEC16A, CTNND1, GBF1, ANKRD52, PAM, TBX3, EHD2, SLC39A7, BPNT2, PARVA, ITGB1, UBR4, PLBD2, CAVIN1,
MYO1C, FSTL1, SEC31A, ADGRA2, GFPT1, TNS3, PAPSS2, SLC12A4, GNG12, KIRREL1, PDGFRB, ITGAV, ATP2B4, SEC24A, NDST1, MYO1D, LAMB2, MYOF, COL6A1, KDELR2, BMP1, NOMO2, COL6A2, SRCAP, SERPINH1,
COL6A3, HEG1, ELL2, COBLL1, MMP2, ABCC8, LTBP2, SLC7A2, MMP14, EXT1, COL1A1, NID2, MCFD2, PLOD1, DAG1, HUWE1, SELENON, PXDN, EPAS1, ARFGEF2, POM121, NIBAN2, MXRA7, IL1R1, DDR2,
SYDE1, OSMR, COL4A2, FAM120A, RAB3B, HYOU1, PALLD, FKBP9, SLC39A14, SUPT6H, EMILIN1, CALD1, LRP1, SNX33, FRMD6, MRC2, MAN1A1, FLNB, KMT2D, TMEM131, CDC42BPB, TRIO, PLOD2, PDIA3, PRPF8,
GALNT2, PLOD3, LOX, ELAPOR1, SRRM2, HSP90B1, FAM114A1, LASP1, CD248, SLC4A2, COPG1, LARP1, CALR, H3-3A, IL6ST, COL12A1, NFE2L1, WNK1, DOCK1, BGN, UGGT1, SVEP1, ALDH1L2, ACTN4, VASN,
COXFA4, SCARF2, SRPRA, MLEC, DLC1, KANK2, NFAT5, TLN1, DVL3, PRRX1, TMEM200A, CREB3L1, TJP1, MARVELD1, CANX, TM9SF4, KDELR1, SLC7A1, ITPRIPL2, P3H3, TRRAP, MXRA8, ESYT2, ERO1B, SH3D19,
RAB11FIP5, POGLUT3, LPP, CHPF, CLIC4, UBE3C, NFIC, PLXNB2, GALNT10, TRIP12, SLC30A8, TNFRSF21, LRRC59, ZBTB38, SCG5, VEGFC, LIMA1, PRRC2A, PCOLCE, SSC5D, STT3A, PTPN14, ACTN1, ANTXR1, LAMP1,
PTK7, RCN3, SLC7A8, GREM1, ADAM9, FAM167A, PTPRM, RAI1, GPR107, ERGIC1, LAMA4, DNAJC13, MYADM, ARHGAP35, ACIN1, SH3BP4, ECE1, DAP, MXRA5, OSBP, INPPL1, CYBRD1, IQGAP1, RREB1, EP300,
NCOR2, ZC3H7B, PHLDB2, GNS, CAST, ZNF469, TMEM184B, DPP4, SP1, NOTCH2, GCG, MGAT5, APLP2, SCARB2, IGFBP4, COL27A1, SCGN, PDIA4, SMTN, PGRMC2, PAPPA, COPA, DAB2, MICAL2, SETD7,
PRKCSH, GPX3, IGF2R, SIPA1L3, MFGE8, HCFC1, CSRP1, ATP1A1, CNOT12, EFEMP2, ENPP2, EIF4G1, JPT1, TM9SF3, PCDHGB5, PCSK1, LOXL1, SGMS2, ZDHHC5, PIP5K1A, BLTP2, ASPH, CLMP, ABCC1, WFS1,
H6PD, GABRE, CHGB, PDXDC1, ELOCP4, TRIM60P10Y, IGHD1-1, IGHD1-14, IGHD1-20, IGHD1-26, IGHD1-7, IGHD1OR15-1A, IGHD1OR15-1B, IGHD2-21, IGHD4-11, IGHD4-17, IGHD4-23, IGHD4-4, IGHD4OR15-4A, IGHD4OR15-4B, IGHD5-12, IGHD5-18, IGHD5-24, IGHD5-5, IGHD5OR15-5A
